Gene list: Lung V2 (HLCA)-ann Finest level-Ionocyte
Species: Homo sapiens
Database: Enrichr library Azimuth 2023
Set type: marker genes of a cell type
Resource: https://azimuth.hubmapconsortium.org/

Genes (9):
- CD24 (CD24 molecule)
- HEPACAM2 (HEPACAM family member 2)
- ASCL3 (achaete-scute family bHLH transcription factor 3)
- SEC11C (SEC11 homolog C, signal peptidase complex subunit)
- CLCNKB (chloride voltage-gated channel Kb)
- GOLM1 (golgi membrane protein 1)
- TMEM61 (transmembrane protein 61)
- ATP6V1A (ATPase H+ transporting V1 subunit A)
- SCNN1B (sodium channel epithelial 1 subunit beta)
